Organism: Homo sapiens
Source: miEAA, NPInter mature

microRNAs (4):
- hsa-miR-455-3p
- hsa-miR-370-3p
- hsa-miR-217-5p
- hsa-miR-6893-3p

microRNA set: ALKBH2
